# STK11 (serine/threonine kinase 11)

Organism: Homo sapiens
Source: KEA3, mentha library
Content: binding partners from mentha

Interacting proteins (116):
YWHAZ, STK11IP, KLK7, HERC2, LIMS1, ETV4, SPDEF, THRSP, PARD3, ABRAXAS2, CALM3, NANS, CAB39L, SEPTIN9, STRADA, FBP1, HSPA1B, KDM4A, EIF2B1, UBE2D2, VPS72, TUBB4A, MOB4, SMARCA4, WDR48,
NAT2, SIK1, ARG2, STRADB, PTGES3, MARK2, PLD3, IVD, PPP2CB, ERLEC1, SMARCC1, YWHAH, PRKAA1, STIP1, TUBA1A, KIF23, PDXP, ST14, NEMF, DVL2, MAP2K1, TP63, IGFBP3, TBC1D23, HSPA1A,
ZNF189, HSP90AB1, THOP1, CDC37, MAPKAPK3, PHF23, MT-ND2, TP53, TDRD7, SERPINB5, CTSB, COPS4, S100A14, WDR6, PIP4K2A, CDC14B, D2HGDH, MARK4, EEF1A2, MLF1, LEF1, STUB1, TNIP2, RHOBTB2, CYLC2,
MAPRE1, CFL2, APP, COPS3, MOCS2, PRSS50, BAG4, FAIM2, AP2M1, CCDC136, STK24, STX17, ALDOB, AKT1, LYPD3, ADIPOR1, BCAS3, CYP17A1, FBP2, XPA, RPS6KB1, RASA1, CRY2, ZNF510, USP11,
TSG101, FKBP5, YWHAG, H2AX, PRKAA2, HRAS, TRIM25, GNPDA1, STK11, RPAP3, SIRT1, CAB39, CCDC180, HSP90AA1, ANP32B, SNRK
